# renal tubular secretion

Organism: Gallus gallus
Source: Gene Ontology annotations
Aspect: biological process
Evidence codes: IEA electronic annotation

The elimination of substances from peritubular capillaries (or surrounding hemolymph in invertebrates) into the renal tubules to be incorporated subsequently into the urine. Substances that are secreted include organic anions, ammonia, potassium and drugs.

Genes annotated directly (1):
- ATP6V0A4 (ATPase H+ transporting V0 subunit a4): involved in, IEA

Further genes annotated to more specific terms (2):
- ABCG2 (ATP binding cassette subfamily G member 2)
- EDNRB (endothelin receptor type B)

Identifier: GO:0097254
Parent terms: is a renal system process; is a excretion
Child terms with annotated genes: renal sodium excretion (1); renal urate salt excretion (1)
